GO term: tRNA 3'-end processing
Species: Mus musculus
Database: Gene Ontology annotations
Description: The process in which the 3' end of a pre-tRNA molecule is converted to that of a mature tRNA.
Identifier: GO:0042780
Synonyms: tRNA 3' processing
Parent terms: is a tRNA processing; is a RNA 3'-end processing
Child terms with annotated genes: tRNA 3'-terminal CCA addition (6); mitochondrial tRNA 3'-end processing (4)
Aspect: biological process
Evidence codes: IBA biological aspect of ancestor; IEA electronic annotation; ISO sequence orthology; ISS sequence or structural similarity

Genes annotated directly (8):
- Trmt10c (tRNA methyltransferase 10C, mitochondrial RNase P subunit): involved in, IEA; ISO
- Hsd17b10 (hydroxysteroid (17-beta) dehydrogenase 10): involved in, ISO
- Elac1 (elaC ribonuclease Z 1): involved in, ISS; IEA; ISO
- Ssb (small RNA binding exonuclease protection factor La): involved in, IEA; ISO
- Ankzf1 (ankyrin repeat and zinc finger domain containing 1): acts upstream of or within, ISO
- Nemf (nuclear export mediator factor): acts upstream of or within, ISO
- Ptcd1 (pentatricopeptide repeat domain 1): involved in, ISS; IBA; IEA; ISO
- Elac2 (elaC ribonuclease Z 2): involved in, IEA; ISO

Further genes annotated to more specific terms (1):
- Trnt1 (tRNA nucleotidyl transferase, CCA-adding, 1)
